22q11 Deletion Syndrome
Rattus norvegicus, Rat Genome Database disease ontology annotations

Condition with a variable constellation of phenotypes due to deletion polymorphisms at chromosome location 22q11. It encompasses several syndromes with overlapping abnormalities including the DIGEORGE SYNDROME, VELOCARDIOFACIAL SYNDROME, and CONOTRUNCAL AMOMALY FACE SYNDROME. In addition, variable developmental problems and schizoid features are also associated with this syndrome. (From BMC Med Genet. 2009 Feb 25;10:16) Not all deletions at 22q11 result in the 22q11deletion syndrome.

Identifier: DOID:9001460
Synonyms: 22q11 Deletion Syndromes
Parent terms: is a chromosomal deletion syndrome; is a hypoparathyroidism; is a congenital heart disease; is a Lymphatic Abnormalities; is a Multiple Abnormalities; is a Craniofacial Abnormalities
Child terms with annotated genes: chromosome 22q11.2 deletion syndrome, distal (1); DiGeorge syndrome (26); velocardiofacial syndrome (8)
Evidence codes: ISO sequence orthology

Genes annotated directly (3):
- Fgf8 (fibroblast growth factor 8): ISO from CTD PMID:12223415
- Six1 (SIX homeobox 1): ISO PMID:21364285
- Tbx1 (T-box transcription factor 1): ISO PMID:16452092

Further genes annotated to more specific terms (29):
Vegfa, Mapk1, Hoxa3, Crkl, Arvcf, Tgfbr2, Dgcr6, Abca3, Chrd, Plxnd1, Dvl1, Kat6a, Dgcr8, Zfp366, Ufd1, Dicer1, Dock1, Trappc10, Tp53, Ednra, Hnf1a, Foxn1, Prickle1, Ess2, Aldh1a2,
Dgcr2, Tert, Comt, Ndst1
